RNA NAD+-cap (NAD+-forming) hydrolase activity
Drosophila melanogaster, Gene Ontology annotations

Catalysis of the reaction: a 5'-end NAD+-phospho-ribonucleoside in mRNA + H2O = a 5'-end phospho-ribonucleoside in mRNA + H+ + NAD+.

Identifier: GO:0110152
Synonyms: RNA NAD-cap (NAD-forming) hydrolase activity
Parent terms: is a hydrolase activity, acting on acid anhydrides, in phosphorus-containing anhydrides; is a catalytic activity, acting on RNA
Aspect: molecular function
Evidence codes: IEA electronic annotation; ISS sequence or structural similarity

Genes annotated directly (1):
- Rai1 (Rat1 Interacting Protein 1): enables, ISS; IEA
